microRNA set: WDR55
Species: Homo sapiens
Database: miEAA, NPInter mature

microRNAs (10):
- hsa-miR-508-3p
- hsa-miR-550a-5p
- hsa-miR-125a-3p
- hsa-miR-759
- hsa-miR-616-3p
- hsa-miR-373-3p
- hsa-miR-769-3p
- hsa-miR-661
- hsa-miR-542-3p
- hsa-miR-512-3p
